Set: GOBP_LYMPHOCYTE_MIGRATION_INTO_LYMPHOID_ORGANS
Species: Homo sapiens
Database: MSigDB 2026.2.Hs, GO biological process
Description: lymphocyte migration into lymphoid organs
Exact source: GO:0097021

Members (10):
CRTAM, CADM1, NEDD9, GPR25, RET, FUT7, ARTN, FUT4, WNK1, CCR7
